Transcription factor: LMO2 (LIM domain only 2)
Species: Homo sapiens
Database: TransmiR v3, literature

Repressed microRNAs (1):
- hsa-mir-142: PMID 17972953
